CTD Gene-Chemical Interactions
Organism: Homo sapiens
Source: Harmonizome
Chemical-gene interactions curated from literature

## formosanin C
Genes: MMP1, MMP14, MMP2, MMP3, MMP9

## methyl iodide
Genes: DIO1, DIO2, FUT8, MGMT

## Akt-I-1,2 compound
Genes: AKT1, AKT1S1, NDRG1, PDK1, PSCA

## L 748706
Genes: PTGS2

## 1,1-bis(3'-indolyl)-1-(4-trifluoromethylphenyl)methane
Genes: CDKN1A, PPARG, RB1, SP1, SP4

## SK&F 77434
Genes: DRD1

## U 73343
Genes: KNG1

## 4-benzyloxy-3,5-dimethoxy-N-(1-(dimethylaminocyclopently)methyl)benzamide
Genes: SLC6A5

## cyclopenta(c,d)pyrene
A pyrene that has formula C18H10. (Chemical Entities of Biological Interest Ontology, CHEBI_82279)
Genes: AHR, KRAS

## 2,4-bis(4'-fluorophenethylamino)-6-(3'-(N,N-dimethylamino)propylamino)-1,3,5-triazine
Genes: TRPV1

## Prolyl-Hydroxylase Inhibitors
Genes: HIF1A

## cyclohexene oxide
Genes: EPHX1

## phenyl acetate
Genes: PON1, PON2, PON3

## Photosensitizing Agents
Genes: MTOR

## benzo(a)pyrene-6,12-quinone
Genes: CYP2S1, TNF

## ferrous oxide
Genes: BAX, CASP3, CXCL8, ICAM1

## omega-conotoxin-MVIIC
Genes: CACNA1E

## 2-(4-chloro-6-(2,3-dimethylphenylamino)pyrimidin-2-ylthio)octanoic acid
Genes: ALOX5, IL1B, PPARA, PPARG, PTGES2, PTGS2

## N'-((2-hydroxyphenyl)carbonothioyl)pyridine-2-carbohydrazide
Genes: HSPA8, NMT1, SRC

## formylchromone
Genes: AFP, CASP3, GPT, GSTP1, PCNA

## demeton-S-methyl
An organothiophosphate insecticide that has formula C6H15O3PS2. (Chemical Entities of Biological Interest Ontology, CHEBI_38624)
Genes: ACHE, BCHE

## 2-propyl-4-pentenoic acid
Genes: CYP2A6, CYP2B6, CYP2C9

## p-Methoxy-N-methylphenethylamine
Genes: GUSB, HTR1A, KNG1, NR3C1

## 7alpha-methyl-17alpha-ethynylestradiol
Genes: ESR1, ESR2

## 7,12-dimethylbenz(a)anthracene-3,4-dihydrodiol
Genes: CYP1A1

## ReAsH-EDT2 compound
Genes: PML

## nociceptin (1-13)-NH2, Phe(1)-psi(CH2-NH)-Gly(2)-
Genes: OPRL1

## tert-butylbicyclophosphorothionate
Genes: GABRA1, GABRA2, GABRB2, GABRB3, GABRG2

## cadmium nitrate
An inorganic nitrate salt having Cd(2+) as the counterion. (Chemical Entities of Biological Interest Ontology, CHEBI_77732)
Genes: CAV1, ITGB4

## 1,2-epoxy-3-(p-nitrophenoxy)propane
Genes: GSTT1

